Organism: Homo sapiens
Source: Enrichr library PFOCR Pathways 2023
Set type: genes read from a pathway figure of a published paper
Resource: https://pfocr.wikipathways.org/

Genes (9):
GRB10, IGF1R, IRS1, MTOR, PDK1, PTEN, RHEB, TSC1, TSC2

Gene set: PMC3675677 F1
Study: PMC3675677
